site of DNA damage
Homo sapiens, Gene Ontology annotations

A region of a chromosome at which DNA damage has occurred. DNA damage signaling and repair proteins accumulate at the lesion to respond to the damage and repair the DNA to form a continuous DNA helix.

Identifier: GO:0090734
Parent terms: is a cellular anatomical structure; part of chromosome
Child terms with annotated genes: site of double-strand break (108)
Aspect: cellular component
Evidence codes: IBA biological aspect of ancestor; IC inferred by curator; IDA direct assay; IEA electronic annotation; IMP mutant phenotype; ISS sequence or structural similarity; NAS non-traceable author statement

Genes annotated directly (55):
- ADPRS (ADP-ribosylserine hydrolase): located in, IDA PMID:30045870
- AFF1 (ALF transcription elongation factor 1): located in, IDA (exists during DNA damage response) PMID:41062835
- APLF (aprataxin and PNKP like factor): is active in, IDA PMID:30104678 | located in, IDA PMID:21211722; NAS PMID:33087283
- APTX (aprataxin): located in, NAS PMID:33087283
- ATR (ATR checkpoint kinase): is active in, IDA PMID:21777809
- AUNIP (aurora kinase A and ninein interacting protein): is active in, IBA | located in, IDA PMID:29042561
- CBX1 (chromobox 1): located in, IMP (part of nucleus) PMID:27248496; IEA
- CBX3 (chromobox 3): located in, IMP (part of nucleus) PMID:27248496; IEA
- CBX5 (chromobox 5): located in, IMP (part of nucleus) PMID:27248496; IEA
- CHD1L (chromodomain helicase DNA binding protein 1 like): is active in, IDA PMID:34486521
- CHD4 (chromodomain helicase DNA binding protein 4): located in, IDA PMID:25593309
- CUL5 (cullin 5): located in, IDA PMID:28292928
- DDB2 (damage specific DNA binding protein 2): is active in, IDA PMID:19109893
- ELOA (elongin A): located in, ISS
- ERCC6 (ERCC excision repair 6, chromatin remodeling factor): is active in, IDA PMID:32355176 | located in, IDA PMID:28292928
- ERCC8 (ERCC excision repair 8, CSA ubiquitin ligase complex subunit): is active in, IDA PMID:32355176
- EXD2 (exonuclease 3'-5' domain containing 2): located in, IDA PMID:31255466
- FIRRM (FIGNL1 interacting regulator of recombination and mitosis): is active in, IDA PMID:37556550; IDA PMID:38286805
- H2AX (H2A.X variant histone): located in, IMP (part of nucleus) PMID:27248496
- HELQ (helicase, POLQ like): is active in, IDA PMID:34937945
- HPF1 (histone PARylation factor 1): is active in, IDA PMID:32028527; IDA PMID:34108479 | located in, IDA PMID:32939087
- HROB (homologous recombination factor with OB-fold): located in, IMP PMID:31467087
- KAT7 (lysine acetyltransferase 7): located in, IDA PMID:28719581
- LIG3 (DNA ligase 3): located in, NAS PMID:33087283
- MACROH2A1 (macroH2A.1 histone): is active in, IDA PMID:21211722
- MAD2L2 (mitotic arrest deficient 2 like 2): is active in, IDA PMID:29656893
- MARCHF6-DT (MARCHF6 divergent transcript): is active in, IDA PMID:35219381
- MMS22L (MMS22 like, DNA repair protein): is active in, IDA PMID:27797818
- NKX3-1 (NK3 homeobox 1): located in, IDA PMID:20395202
- OARD1 (O-acyl-ADP-ribose deacylase 1): is active in, IBA | located in, IDA PMID:23481255
- PARP1 (poly(ADP-ribose) polymerase 1): is active in, IDA PMID:22683995; IDA PMID:26626479; IDA PMID:26626480; IDA PMID:30104678; 9 more | located in, IMP (part of nucleus) PMID:27248496; IEA
- PARP2 (poly(ADP-ribose) polymerase 2): is active in, IDA PMID:30104678; IDA PMID:34108479 | located in, IDA PMID:26704974; IDA PMID:32939087; IEA
- PARP9 (poly(ADP-ribose) polymerase family member 9): located in, IDA PMID:28525742
- PNKP (polynucleotide kinase 3'-phosphatase): located in, NAS PMID:33087283
- POLB (DNA polymerase beta): located in, NAS PMID:33087283
- POLK (DNA polymerase kappa): is active in, IDA PMID:28297716
- POLQ (DNA polymerase theta): is active in, IDA PMID:34179826
- RBX1 (ring-box 1): is active in, IDA PMID:34526721
- REV1 (REV1 DNA directed polymerase): is active in, IC PMID:10536157 | located in, IDA (exists during response to UV) PMID:22266823
- REV3L (REV3 like, DNA directed polymerase zeta catalytic subunit): is active in, IDA PMID:24449906
- RFWD3 (ring finger and WD repeat domain 3): is active in, IBA | located in, IDA PMID:28575657; IDA PMID:28575658
- RPA1 (replication protein A1): located in, IMP (part of nucleus) PMID:27248496
- SIRT6 (sirtuin 6): is active in, IDA PMID:19109893
- SLFN11 (schlafen family member 11): located in, IDA PMID:29395061
- SPINDOC (spindlin interactor and repressor of chromatin binding): is active in, IDA PMID:34737271
- TDP1 (tyrosyl-DNA phosphodiesterase 1): located in, NAS PMID:33087283
- TOPBP1 (DNA topoisomerase II binding protein 1): is active in, IDA PMID:21777809
- TRAIP (TRAF interacting protein): is active in, IBA | located in, IDA PMID:26711499; IDA PMID:30165463
- UBQLN4 (ubiquilin 4): located in, IDA PMID:30612738
- UVSSA (UV stimulated scaffold protein A): is active in, IDA PMID:32355176; IDA PMID:38316879
- WDR76 (WD repeat domain 76): located in, IMP (part of nucleus) PMID:27248496
- XPC (XPC complex subunit, DNA damage recognition and repair factor): is active in, IEA
- XRCC1 (X-ray repair cross complementing 1): is active in, IDA PMID:14500814; IDA PMID:34102106; IDA PMID:34811483 | located in, NAS PMID:33087283
- XRCC5 (X-ray repair cross complementing 5): located in, IMP (part of nucleus) PMID:27248496
- ZMYND8 (zinc finger MYND-type containing 8): located in, IDA PMID:25593309

Complexes and other annotated entities (1):
- XRCC1 DNA repair complex: located in, NAS PMID:33087283

Further genes annotated to more specific terms (95):
ACTR2, ACTR3, AIM2, ARPC1A, ARPC2, ARPC3, ARPC4, ARPC5, ASF1A, ATF2, ATM, BRCA2, BRD9, CDKL5, CGAS, CNTD1, CYREN, DDB1, DGCR8, DMC1, DYNLL1, EPC1, ESCO2, FH, HELB,
HELLS, HTATSF1, HUS1, HUS1B, IFFO1, INIP, INTS3, KAT5, KDM4D, LMNA, MBTD1, MDC1, MRE11, NABP1, NABP2, NBN, NHEJ1, PARP3, PAXX, PELI1, PHF1, POLH, POLL, PRPF19, RAD17,
RAD18, RAD50, RAD51, RAD52, RAD54B, RAD54L, RBBP8, RHNO1, RIF1, RNF138, RNF168, RNF169, RNF8, RPA2, RPA3, RPA4, SAMHD1, SETMAR, SHLD1, SHLD2, SHLD3, SIRT7, SLF1, SLF2, SMARCA5,
SMARCAD1, SMARCAL1, SMC5, SMC6, SMCHD1, SPO11, STK38, TIMELESS, TONSL, TP53, TP53BP1, UFL1, UIMC1, VCP, WAS, WDR70, WRAP53, XRCC4, ZBTB7A, ZGRF1
